Organism: Homo sapiens
Source: Harmonizome dataset PFOCR Pathway Figure Associations 2023
Set type: pathway

Genes (8):
EEF2, EEF2K, INS, IRS1, IRS2, MTOR, PI3, TSC1

Gene list: PMC2075270__F1
Exercise improves phosphatidylinositol-3,4,5-trisphosphate responsiveness of atypical protein kinase C and interacts with insulin signalling to peptide elongation in human skeletal muscle (Pathway Figure Optical Character Recognition, )
Study: PMC2075270
Link: https://pfocr.wikipathways.org/figures/PMC2075270__F1.html
